Organism: Rattus norvegicus
Source: miEAA, miRWalk Pathways mature

microRNAs (5):
rno-miR-1-3p, rno-miR-133a-3p, rno-miR-15b-5p, rno-miR-16-5p, rno-miR-21-5p

microRNA set: WP89 FAS pathway and Stress induction of HSP regulation
